Gene set: male gonad development
Species: Homo sapiens
Database: Harmonizome dataset GO Biological Process Annotations 2015
Description: The process whose specific outcome is the progression of the male gonad over time, from its formation to the mature structure. (Gene Ontology, GO_0008584)
Link: http://amigo.geneontology.org/amigo/term/GO:0008584
Set type: biological process

Genes (82):
- AKR1C3 (aldo-keto reductase family 1 member C3)
- ANKRD7 (ankyrin repeat domain 7)
- ARID5B (AT-rich interaction domain 5B)
- ASPM (assembly factor for spindle microtubules)
- BCL2 (BCL2 apoptosis regulator)
- BCL2L1 (BCL2 like 1)
- BCL2L11 (BCL2 like 11)
- BIK (BCL2 interacting killer)
- BOK (BCL2 family apoptosis regulator BOK)
- COL9A3 (collagen type IX alpha 3 chain)
- CSDE1 (cold shock domain containing E1)
- CTNNA1 (catenin alpha 1)
- DNAAF11 (dynein axonemal assembly factor 11)
- EIF2S2 (eukaryotic translation initiation factor 2 subunit beta)
- ERCC1 (ERCC excision repair 1, endonuclease non-catalytic subunit)
- ESR1 (estrogen receptor 1)
- FANCA (FA complementation group A)
- FGF9 (fibroblast growth factor 9)
- FSHR (follicle stimulating hormone receptor)
- FSTL3 (follistatin like 3)
- GATA1 (GATA binding protein 1)
- GATA3 (GATA binding protein 3)
- GATA4 (GATA binding protein 4)
- GATA6 (GATA binding protein 6)
- HMGB2 (high mobility group box 2)
- HMGCS1 (3-hydroxy-3-methylglutaryl-CoA synthase 1)
- HOXA10 (homeobox A10)
- HOXA11 (homeobox A11)
- HOXA9 (homeobox A9)
- INHA (inhibin subunit alpha)
- INHBA (inhibin subunit beta A)
- INSL3 (insulin like 3)
- INSL6 (insulin like 6)
- KIT (KIT proto-oncogene, receptor tyrosine kinase)
- KITLG (KIT ligand)
- KLHL10 (kelch like family member 10)
- LHB (luteinizing hormone subunit beta)
- LHCGR (luteinizing hormone/choriogonadotropin receptor)
- LHX9 (LIM homeobox 9)
- MAMLD1 (mastermind like domain containing 1)
- MAS1 (MAS1 proto-oncogene, G protein-coupled receptor)
- MEA1 (male-enhanced antigen 1)
- MMP14 (matrix metallopeptidase 14)
- MSH2 (mutS homolog 2)
- NCOA1 (nuclear receptor coactivator 1)
- NCOA4 (nuclear receptor coactivator 4)
- NKX3-1 (NK3 homeobox 1)
- NR0B1 (nuclear receptor subfamily 0 group B member 1)
- NR5A1 (nuclear receptor subfamily 5 group A member 1)
- NUPR1 (nuclear protein 1, transcriptional regulator)
- PATZ1 (POZ/BTB and AT hook containing zinc finger 1)
- PITX2 (paired like homeodomain 2)
- PRDX4 (peroxiredoxin 4)
- PRKACG (protein kinase cAMP-activated catalytic subunit gamma)
- RBMY1B (RNA binding motif protein Y-linked family 1 member B)
- RBP4 (retinol binding protein 4)
- REN (renin)
- RNF38 (ring finger protein 38)
- RRM1 (ribonucleotide reductase catalytic subunit M1)
- RXFP2 (relaxin family peptide receptor 2)
- SFRP1 (secreted frizzled related protein 1)
- SFRP2 (secreted frizzled related protein 2)
- SIX4 (SIX homeobox 4)
- SOX15 (SRY-box transcription factor 15)
- SOX8 (SRY-box transcription factor 8)
- SOX9 (SRY-box transcription factor 9)
- SRD5A2 (steroid 5 alpha-reductase 2)
- STAR (steroidogenic acute regulatory protein)
- TESC (tescalcin)
- TEX11 (testis expressed 11)
- TFAP2C (transcription factor AP-2 gamma)
- TGFBR1 (transforming growth factor beta receptor 1)
- TLR3 (toll like receptor 3)
- TLR5 (toll like receptor 5)
- TNFSF10 (TNF superfamily member 10)
- UTF1 (undifferentiated embryonic cell transcription factor 1)
- WNT2B (Wnt family member 2B)
- WNT4 (Wnt family member 4)
- WNT5A (Wnt family member 5A)
- WT1 (WT1 transcription factor)
- YBX3 (Y-box binding protein 3)
- ZFP42 (ZFP42 zinc finger protein)
